Compound: Ro 19-4603
Species: Homo sapiens
Database: Probes & Drugs

Targets (20):
- ALDH1A1 (aldehyde dehydrogenase 1 family member A1): biochemical pActivity 4.95
- CYP1A2 (cytochrome P450 family 1 subfamily A member 2): biochemical pActivity 4.8
- CYP2C19 (cytochrome P450 family 2 subfamily C member 19): biochemical pActivity 5.9
- CYP2C9 (cytochrome P450 family 2 subfamily C member 9): biochemical pActivity 5.3
- GABRA1 (gamma-aminobutyric acid type A receptor subunit alpha1): biochemical pActivity 9.14
- GABRA2 (gamma-aminobutyric acid type A receptor subunit alpha2): biochemical pActivity 9.14
- GABRA3 (gamma-aminobutyric acid type A receptor subunit alpha3): biochemical pActivity 9.14
- GABRA4 (gamma-aminobutyric acid type A receptor subunit alpha4): biochemical pActivity 9.14
- GABRA5 (gamma-aminobutyric acid type A receptor subunit alpha5): biochemical pActivity 9.14
- GABRA6 (gamma-aminobutyric acid type A receptor subunit alpha6): biochemical pActivity 9.14
- GABRB1 (gamma-aminobutyric acid type A receptor subunit beta1): biochemical pActivity 9.14
- GABRB2 (gamma-aminobutyric acid type A receptor subunit beta2): biochemical pActivity 9.14
- GABRB3 (gamma-aminobutyric acid type A receptor subunit beta3): biochemical pActivity 9.14
- GABRD (gamma-aminobutyric acid type A receptor subunit delta): biochemical pActivity 9.14
- GABRE (gamma-aminobutyric acid type A receptor subunit epsilon): biochemical pActivity 9.14
- GABRG1 (gamma-aminobutyric acid type A receptor subunit gamma1): biochemical pActivity 9.14
- GABRG2 (gamma-aminobutyric acid type A receptor subunit gamma2): biochemical pActivity 9.14
- GABRG3 (gamma-aminobutyric acid type A receptor subunit gamma3): biochemical pActivity 9.14
- GABRP (gamma-aminobutyric acid type A receptor subunit pi): biochemical pActivity 9.14
- GABRQ (gamma-aminobutyric acid type A receptor subunit theta): biochemical pActivity 9.14
